histone H3K4me/H3K4me2/H3K4me3 demethylase activity
Aspergillus nidulans FGSC A4, Gene Ontology annotations

Catalysis of the removal of a methyl group from a tri, a di or a monomethyl-lysine residue at position 4 of the histone H3 protein. This is a dioxygenase reaction that is dependent on Fe(II) and 2-oxoglutarate.

Identifier: GO:0034647
Synonyms: histone demethylase activity (H3-K4-me3 specific); histone demethylase activity (H3-trimethyl-K4 specific); histone H3-tri/di/monomethyl-lysine-4 demethylase activity
Parent terms: is a 2-oxoglutarate-dependent dioxygenase activity; is a histone H3K4 demethylase activity
Aspect: molecular function
Evidence codes: IBA biological aspect of ancestor

Genes annotated directly (1):
- ANIA_08211 (putative PHD transcription factor (Rum1)): enables, IBA
